Set: neutrophils
Species: Homo sapiens
Database: Harmonizome dataset Phosphosite Textmining Biological Term Annotations
Set type: biological term
Association: protein-biological term associations by occurrence of biological term in abstracts of publications describing phosphosite on protein
Measurement: association by text-mining

Genes (76):
PRKG1, S100A9, CEBPB, TP53, ITGB2, ITGAM, ATF2, EZR, PAK2, RPS6KA1, VIM, GSK3A, BAD, RDX, PCBP2, BAX, CSF3R, TRAF3IP2, KCNK3, NCF1, ICAM1, HSPB1, FPR1, PTK2B, NFKBIA,
PDPK1, STAT3, CASP8, VAV1, STAT5A, LSP1, PAK1, PGAM1, PXN, AKT1, PTK2, CHEK1, PRDX6, MAPK1, CASP3, SRC, H3C1, SSH2, ALOX5, AKT2, PECAM1, MAPK3, PIK3R1, PRKCZ, ARPC5,
YWHAZ, HCLS1, MAPK14, RELA, CSF2RB, LCP1, PIP5K1C, PLA2G4A, PRKCD, ETS1, CYBA, F11R, MSN, AQP9, CFL1, PTPN11, FPR2, NCF2, GSK3B, NCF4, MAPKAPK2, CEBPA, VASP, RPS6KB1, MYL9,
PTEN
